# laminin receptor activity (GO:0005055)

Organism: Mus musculus
Source: miEAA, GO Annotations indirect mature

microRNAs (1):
mmu-miR-3072-3p
